negative regulation of G protein-coupled receptor signaling pathway
Mus musculus, Gene Ontology annotations

Any process that stops, prevents, or reduces the frequency, rate or extent of G protein-coupled receptor signaling pathway.

Identifier: GO:0045744
Synonyms: down regulation of G-protein coupled receptor protein signaling pathway; down-regulation of G-protein coupled receptor protein signaling pathway; downregulation of G-protein coupled receptor protein signaling pathway; negative regulation of G protein coupled receptor protein signaling pathway; negative regulation of G protein coupled receptor protein signalling pathway; negative regulation of G-protein coupled receptor protein signaling pathway
Parent terms: is a regulation of G protein-coupled receptor signaling pathway; is a negative regulation of signal transduction
Regulates: negatively regulates G protein-coupled receptor signaling pathway
Child terms with annotated genes: desensitization of G protein-coupled receptor signaling pathway (27); negative regulation of opsin-mediated signaling pathway (3); termination of G protein-coupled receptor signaling pathway (1); negative regulation of dopamine receptor signaling pathway (6); negative regulation of adenosine receptor signaling pathway (1); negative regulation of chemokine-mediated signaling pathway (9); negative regulation of thrombin-activated receptor signaling pathway (5); negative regulation of adenylate cyclase-activating G protein-coupled receptor signaling pathway (20); negative regulation of angiotensin-activated signaling pathway (1); negative regulation of phospholipase C-activating G protein-coupled receptor signaling pathway (2); G protein-coupled receptor catabolic process (2); negative regulation of opioid receptor signaling pathway (1)
Aspect: biological process
Evidence codes: IBA biological aspect of ancestor; IDA direct assay; IEA electronic annotation; IMP mutant phenotype; ISO sequence orthology; ISS sequence or structural similarity

Genes annotated directly (13):
- Klk14 (kallikrein related-peptidase 14): involved in, ISS; ISO
- Rgs2 (regulator of G-protein signaling 2): involved in, IMP PMID:19127022; IBA; ISO; IEA
- Drd2 (dopamine receptor D2): involved in, IEA
- Rgs14 (regulator of G-protein signaling 14): involved in, IDA PMID:10926822
- Mgrn1 (mahogunin, ring finger 1): involved in, ISO
- Drd3 (dopamine receptor D3): involved in, IEA
- Plek (pleckstrin): involved in, IEA; ISO
- Rgs13 (regulator of G-protein signaling 13): acts upstream of or within, IDA PMID:12193720 | involved in, IBA
- Cry1 (cryptochrome circadian regulator 1): involved in, IMP PMID:20852621
- Gpr158 (G protein-coupled receptor 158): acts upstream of or within, ISO
- Ccl5 (C-C motif chemokine ligand 5): involved in, IEA; ISO
- Rgs4 (regulator of G-protein signaling 4): involved in, IBA; ISO
- Rph3al (rabphilin 3A-like (without C2 domains)): acts upstream of or within, IMP (negatively regulates G protein-coupled receptor signaling pathway) PMID:15159548

Genes annotated directly: involved in, IBA (9):
- Rgs1 (regulator of G-protein signaling 1)
- Rgs16 (regulator of G-protein signaling 16)
- Rgs17 (regulator of G-protein signaling 17)
- Rgs18 (regulator of G-protein signaling 18)
- Rgs19 (regulator of G-protein signaling 19)
- Rgs20 (regulator of G-protein signaling 20)
- Rgs21 (regulator of G-protein signalling 21)
- Rgs5 (regulator of G-protein signaling 5)
- Rgs8 (regulator of G-protein signaling 8)

Genes annotated directly: involved in, ISS; IEA; ISO (4):
Ywhab, Adrb2, Rgs7, Rpgrip1l

Further genes annotated to more specific terms (64):
- Apela (apelin receptor early endogenous ligand)
- Rho (rhodopsin)
- Oprm1 (opioid receptor, mu 1)
- Ghsr (growth hormone secretagogue receptor)
- Dnm2 (dynamin 2)
- Ppp3ca (protein phosphatase 3, catalytic subunit, alpha isoform)
- Ackr5 (atypical chemokine receptor 5)
- Ghrl (ghrelin)
- Mrap (melanocortin 2 receptor accessory protein)
- Agrp (agouti related neuropeptide)
- Rnf113a1 (ring finger protein 113A1)
- Pde2a (phosphodiesterase 2A, cGMP-stimulated)
- Slit3 (slit guidance ligand 3)
- Arrb1 (arrestin, beta 1)
- Bicd1 (BICD cargo adaptor 1)
- Inpp5a (inositol polyphosphate-5-phosphatase A)
- Grk6 (G protein-coupled receptor kinase 6)
- Prkcb (protein kinase C, beta)
- Grk5 (G protein-coupled receptor kinase 5)
- Adm (adrenomedullin)
- Sag (S-antigen, retina and pineal gland (arrestin))
- Arr3 (arrestin 3, retinal)
- Grm5 (glutamate receptor, metabotropic 5)
- Grk2 (G protein-coupled receptor kinase 2)
- Becn2 (beclin 2)
- Grk4 (G protein-coupled receptor kinase 4)
- Pde4d (phosphodiesterase 4D, cAMP specific)
- Crtc3 (CREB regulated transcription coactivator 3)
- Camk2b (calcium/calmodulin-dependent protein kinase II, beta)
- Grk3 (G protein-coupled receptor kinase 3)
- Arrdc3 (arrestin domain containing 3)
- a (nonagouti)
- Sh2b3 (SH2B adaptor protein 3)
- Palm (paralemmin)
- Gipr (gastric inhibitory polypeptide receptor)
- Calca (calcitonin/calcitonin-related polypeptide, alpha)
- Stmn1 (stathmin 1)
- Rnf113a2 (ring finger protein 113A2)
- Arrb2 (arrestin, beta 2)
- Serpine1 (serine (or cysteine) peptidase inhibitor, clade E, member 1)
- Aplnr (apelin receptor)
- Aplp1 (amyloid beta precursor like protein 1)
- Apln (apelin)
- Ptger3 (prostaglandin E receptor 3 (subtype EP3))
- Sstr4 (somatostatin receptor 4)
- Slit2 (slit guidance ligand 2)
- Atp2b4 (ATPase, Ca++ transporting, plasma membrane 4)
- Met (met proto-oncogene, receptor tyrosine kinase)
- Gnai2 (G protein subunit alpha i2)
- Gprasp1 (G protein-coupled receptor associated sorting protein 1)
- Snca (synuclein, alpha)
- Padi2 (peptidyl arginine deiminase, type II)
- Rgs12 (regulator of G-protein signaling 12)
- Pld2 (phospholipase D2)
- Robo1 (roundabout guidance receptor 1)
- Prkca (protein kinase C, alpha)
- Ly6g6e (lymphocyte antigen 6 family member G6E)
- Pde3a (phosphodiesterase 3A, cGMP inhibited)
- Pde4b (phosphodiesterase 4B, cAMP specific)
- Grk1 (G protein-coupled receptor kinase 1)
- Oprl1 (opioid receptor-like 1)
- Ada (adenosine deaminase)
- Dnm1 (dynamin 1)
- Mrap2 (melanocortin 2 receptor accessory protein 2)
